asthma with copd
Homo sapiens, DisGeNET, all sources

UMLS: C0865800
Class: Disease or Syndrome

Score 0.1 to 0.3 (1):
COPD

Score below 0.1, mostly text-mined (28):
- CHI3L1 (chitinase 3 like 1)
- PDE4B (phosphodiesterase 4B)
- KLK15 (kallikrein related peptidase 15)
- ADM (adrenomedullin)
- ADRB2 (adrenoceptor beta 2)
- ALOX15 (arachidonate 15-lipoxygenase)
- ACE (angiotensin I converting enzyme)
- GC (GC vitamin D binding protein)
- IGF1 (insulin like growth factor 1)
- IL4 (interleukin 4)
- IL6 (interleukin 6)
- CXCL8 (C-X-C motif chemokine ligand 8)
- CXCR2 (C-X-C motif chemokine receptor 2)
- IL13 (interleukin 13)
- IL17A (interleukin 17A)
- NFE2L2 (NFE2 like bZIP transcription factor 2)
- PCBP2 (poly(rC) binding protein 2)
- PDE4A (phosphodiesterase 4A)
- PTEN (phosphatase and tensin homolog)
- TLR4 (toll like receptor 4)
- TNF (tumor necrosis factor)
- RECK (reversion inducing cysteine rich protein with kazal motifs)
- CCS (copper chaperone for superoxide dismutase)
- FAM13A (family with sequence similarity 13 member A)
- POSTN (periostin)
- HHIP (hedgehog interacting protein)
- TRPM8 (transient receptor potential cation channel subfamily M member 8)
- MIR145 (microRNA 145)
